negative regulation of corticotropin secretion
Canis lupus familiaris, Gene Ontology annotations

Any process that stops, prevents, or reduces the frequency, rate or extent of the regulated release of corticotropic hormone from a cell.

Identifier: GO:0051460
Synonyms: down regulation of adrenocorticotropin secretion; down-regulation of adrenocorticotropin secretion; downregulation of adrenocorticotropin secretion; negative regulation of ACTH secretion; negative regulation of adrenocorticotropic hormone secretion; negative regulation of adrenocorticotropin secretion
Parent terms: is a negative regulation of multicellular organismal process; is a regulation of corticotropin secretion; is a negative regulation of peptide hormone secretion
Regulates: negatively regulates corticotropin secretion
Aspect: biological process
Evidence codes: IBA biological aspect of ancestor; IEA electronic annotation

Genes annotated directly (1):
- CRHBP (corticotropin releasing hormone binding protein): involved in, IBA; IEA
